GO term: neuropeptide receptor activity
Species: Canis lupus familiaris
Database: Gene Ontology annotations
Description: Combining with a neuropeptide to initiate a change in cell activity.
Identifier: GO:0008188
Parent terms: is a G protein-coupled peptide receptor activity
Child terms with annotated genes: neuromedin U receptor activity (2); bombesin receptor activity (2); galanin receptor activity (8); corticotropin receptor activity (4); beta-endorphin receptor activity (1); neuropeptide Y receptor activity (8); somatostatin receptor activity (4); tachykinin receptor activity (3); G protein-coupled neurotensin receptor activity (2); L-DOPA receptor activity (1)
Aspect: molecular function
Evidence codes: IBA biological aspect of ancestor; IEA electronic annotation; ISS sequence or structural similarity

Genes annotated directly (3):
- GPR83 (G protein-coupled receptor 83): enables, IEA; ISS; IBA
- KISS1R (KISS1 receptor): enables, IBA
- NPSR1 (neuropeptide S receptor 1): enables, IEA; IBA

Genes annotated directly: enables, IBA; IEA (8):
BRS3, CCKAR, GRPR, NMBR, NMUR1, NMUR2, PRLHR, PROKR2

Genes annotated directly: enables, IEA (11):
- NPBWR1 (neuropeptides B and W receptor 1)
- GPR171 (G protein-coupled receptor 171)
- CCKBR (cholecystokinin B receptor)
- GPR139 (G protein-coupled receptor 139)
- NPY2R (neuropeptide Y receptor Y2)
- NPY5R (neuropeptide Y receptor Y5)
- NPY4R (neuropeptide Y receptor Y4)
- NPFFR2 (neuropeptide FF receptor 2)
- PROKR1 (prokineticin receptor 1)
- NPFFR1 (neuropeptide FF receptor 1)
- NPY1R (neuropeptide Y receptor Y1)

Further genes annotated to more specific terms (24):
GPR143 SSTR5 NTSR2 MC3R CYSLTR1 SSTR1 MC2R RXFP3 SSTR2 NTSR1 MC4R CYSLTR2 MC5R OPRM1 TACR1 QRFPR GALR2 TACR2 LOC106559928 GAL SSTR3 TACR3 GALR3 MCHR2
